Gene list: MP_ABNORMAL_BONE_MARROW_CELL_NUMBER
Species: Mus musculus
Database: MSigDB 2026.2.Mm, Mammalian Phenotype Ontology
Description: increased or decreased number of cells that make up the core cavities of bones when compared to controls
Exact source: MP:0000172

Members (155):
Abcc10, Abl1, Adar, Alox15, Ar, Arhgap1, Arid5b, Asxl1, Atf4, Atr, Babam1, Bcl6, Bmi1, Bnip3l, Brca2, Btk, Bub1b, Cacna1a, Ccnd3, Ccne1, Cd151, Cd47, Cdkn2c, Cebpa, Cebpb,
Cebpe, Chordc1, Clspn, Cnn2, Crebbp, Csf1, Csf3r, Cxcl12, Cxcr4, Cyp19a1, Dcc, Diaph1, Dkc1, Dpp3, Dst, Ebf1, Egr1, Elavl1, Esr1, Esr2, Esrra, Fancc, Fes, Flt3, Flt3l,
Fnip1, Fubp1, Gab2, Gata1, Gja1, Gnrh1, Hax1, Hip1, Hoxa9, Hoxb4, Htr3a, Id1, Ifng, Ifngr1, Ikzf1, Il2, Il31ra, Il7, Il7r, Inpp5d, Irf8, Itgb2, Jak2, Jam2, Jam3,
Kat6a, Kit, Lcn2, Lig1, Lig4, Ly6a, Mdm2, Meis1, Mir146, Mpzl3, Mvk, Myb, Myc, Ncor2, Ndfip1, Nfkbia, Ninl, Nlk, Npm1, Nudt15, Ociad1, Pbx1, Pclaf, Pfdn1, Pgm3,
Phf19, Phf20, Picalm, Prf1, Prkdc, Procr, Ptch2, Ptpn2, Rad50, Rag2, Rasa3, Rassf2, Rbl1, Rbm38, Rel, Relb, Rhbdf1, Rnf8, Rpl27a, Rps12, Rps27l, Runx1, Runx2, Samd9l, Serpini2,
Sh2b3, Sharpin, Sipa1, Sirt6, Slc37a4, Slc4a1, Smap1, Socs1, Sod2, Son, Spi1, Spp1, Spta1, Syk, Tal1, Tet2, Timp1, Tle4, Tnfaip3, Tnfrsf11a, Tnfsf11, Tomm5, Trat1, Trp53, Uros,
Usp1, Zfand2b, Zfp142, Zfp36l2, Zfpm1
